Gene set: m7g(5')pppn diphosphatase activity
Species: Homo sapiens
Database: Harmonizome dataset GO Molecular Function Annotations 2015
Description: Catalysis of the reaction: 7-methylguanosine 5'-triphospho-5'-polynucleotide + H2O = 7-methylguanosine 5'-phosphate + polynucleotide. (Gene Ontology, GO_0050072)
Link: http://amigo.geneontology.org/amigo/term/GO:0050072
Set type: molecular function

Genes (8):
DCP2, DCPS, NUDT1, NUDT16, NUDT16L1, NUDT4, NUDT5, NUDT7
